GO term: cellular response to cold
Species: Sus scrofa
Database: Gene Ontology annotations
Description: Any process that results in a change in state or activity of a cell (in terms of movement, secretion, enzyme production, gene expression, etc.) as a result of a cold stimulus, a temperature stimulus below the optimal temperature for that organism.
Identifier: GO:0070417
Synonyms: cellular response to cold stress
Parent terms: is a response to cold; is a cellular response to stress
Aspect: biological process
Evidence codes: IEA electronic annotation

Genes annotated directly: involved in, IEA (7):
- RNF34 (ring finger protein 34)
- SCN11A (sodium voltage-gated channel alpha subunit 11)
- EIF2AK4 (eukaryotic translation initiation factor 2 alpha kinase 4)
- CIDEA (cell death inducing DFFA like effector a)
- SAXO1 (stabilizer of axonemal microtubules 1)
- EIF2AK3 (eukaryotic translation initiation factor 2 alpha kinase 3)
- DNAJC3 (DnaJ heat shock protein family (Hsp40) member C3)
